Organism: Homo sapiens
Source: Enrichr library Reactome Pathways 2024
Set type: genes taking part in a curated pathway
Resource: https://reactome.org/download-data

Genes (9):
- PON1 (paraoxonase 1)
- GPX1 (glutathione peroxidase 1)
- GPX4 (glutathione peroxidase 4)
- ALOX5AP (arachidonate 5-lipoxygenase activating protein)
- GPX2 (glutathione peroxidase 2)
- PON2 (paraoxonase 2)
- PON3 (paraoxonase 3)
- LTC4S (leukotriene C4 synthase)
- ALOX5 (arachidonate 5-lipoxygenase)

Gene list: Synthesis Of 5-Eicosatetraenoic Acids
